Striate palmoplantar keratoderma
Homo sapiens, Orphanet rare diseases and associated genes

Striate palmoplantar keratoderma is an isolated, focal, hereditary palmoplantar keratoderma characterized by linear hyperkeratosis along the flexor aspect of the fingers and on palms, as well as focal hyperkeratosis of the plantar skin. Patients present with painful thickening of the skin on palms and soles, with occasional fissuring, blistering and hyperhidrosis. Rarely, hyperkeratosis on other areas may be seen (knees, dorsal aspects of the digits). Histopatologically, widened intercellular spaces between keratinocytes are observed.

Identifier: ORPHA:50942
Parent terms: is a Isolated focal palmoplantar keratoderma

Associated genes (3):
- KRT1 (keratin 1): disease-causing germline mutation(s), PMID:11982762
- DSG1 (desmoglein 1): disease-causing germline mutation(s), PMID:10332028 PMID:19157795
- DSP (desmoplakin): disease-causing germline mutation(s), PMID:9887343
